# Microangiopathic hemolytic anemia

Organism: Homo sapiens
Source: DisGeNET, curated associations
Class: Disease or Syndrome

Associated genes (13):
- COL4A1 (collagen type IV alpha 1 chain): score 0.30; CTD; 1 papers
- EPO (erythropoietin): score 0.30; CTD; 3 papers
- G6PD (glucose-6-phosphate dehydrogenase): score 0.30; CTD; 3 papers
- GCLC (glutamate-cysteine ligase catalytic subunit): score 0.30; CTD; 1 papers
- GPI (glucose-6-phosphate isomerase): score 0.30; CTD; 1 papers
- GSR (glutathione-disulfide reductase): score 0.30; CTD; 1 papers
- HMOX1 (heme oxygenase 1): score 0.30; CTD; 1 papers
- IFNA2 (interferon alpha 2): score 0.30; CTD; 3 papers
- ITPA (inosine triphosphatase): score 0.30; CTD; 1 papers
- SLC4A1 (solute carrier family 4 member 1 (Diego blood group)): score 0.30; CTD; 1 papers
- SPTB (spectrin beta, erythrocytic): score 0.30; CTD; 1 papers
- TPI1 (triosephosphate isomerase 1): score 0.30; CTD; 1 papers
- EIF2AK1 (eukaryotic translation initiation factor 2 alpha kinase 1): score 0.30; CTD; 1 papers

UMLS: C0221021
